translation regulator activity
Rattus norvegicus, Gene Ontology annotations

Any molecular function involved in the regulation of initiation, activation, perpetuation, repression or termination of polypeptide synthesis at the ribosome.

Identifier: GO:0045182
Parent terms: is a molecular_function
Child terms with annotated genes: translation activator activity (9); translation repressor activity (28)
Aspect: molecular function
Evidence codes: IBA biological aspect of ancestor; IEA electronic annotation; ISO sequence orthology; ISS sequence or structural similarity; NAS non-traceable author statement

Genes annotated directly (3):
- Rpl10 (ribosomal protein L10): enables, ISS; ISO
- Prrc2a (proline-rich coiled-coil 2A): enables, ISS; ISO
- Rps23 (ribosomal protein S23): enables, NAS PMID:8037726

Genes annotated directly: enables, ISO (4):
Eif2ak3, Hhex, Prkch, Ybx2

Genes annotated directly: enables, IEA; ISO (4):
Igf2bp1 Neurl1 Prrc2b Igf2bp2

Genes annotated directly: enables, IBA (5):
- Cnbp (CCHC-type zinc finger, nucleic acid binding protein)
- Fxr1 (FMR1 autosomal homolog 1)
- Zcchc13 (zinc finger CCHC-type containing 13)
- Fxr2 (FMR1 autosomal homolog 2)
- Fmr1 (fragile X messenger ribonucleoprotein 1)

Genes annotated directly: enables, IEA (6):
Aire, Cpeb1, Cpeb2, Cpeb3, Cpeb4, Rack1

Further genes annotated to more specific terms (32):
Abcf1, Aco1, Boll, Cirbp, Ctif, Cyfip1, Dazl, Dhfr, Dhx29, Eif4ebp1, Eif4ebp2, Ifrd2, Ireb2, Larp1, Mif4gd, Paip1, Paip2, Paip2b, Pura, Purb, Rara, Rps27l, Samd4a, Samd4b, Serbp1,
Shmt1, Trim71, Tyms, Zfp36, Zfp36l1, Zfp36l2, Zfp36l3
